Gene set: TG(16:0/18:4(6Z,9Z,12Z,15Z)/22:6(4Z,7Z,10Z,13Z,16Z,19Z))
Species: Homo sapiens
Database: Harmonizome dataset HMDB Metabolites of Enzymes
Link: http://www.hmdb.ca/metabolites/HMDB44527
Set type: metabolite
Association: protein-metabolite associations by manual literature curation
Measurement: association by literature curation

Genes (34):
APOA1, APOA4, APOA5, APOB, APOC3, APOE, CD36, CEL, CES1, CETP, CPT1A, CPT1B, CPT2, DGAT1, DGAT2, LIPA, LIPC, LIPE, LIPF, LIPG, LPL, MGLL, MOGAT1, MOGAT2, MOGAT3,
MTTP, P4HB, PLB1, PNLIP, PNLIPRP1, PNLIPRP2, PNPLA3, PNPLA4, SLC27A1
